copper ion import across plasma membrane
Mus musculus, Gene Ontology annotations

The directed movement of copper ions from outside of a cell, across the plasma membrane and into the cytosol.

Identifier: GO:0098705
Synonyms: copper cation import into cell; copper ion import into cell
Parent terms: is a plasma membrane copper ion transport; is a inorganic cation import across plasma membrane
Aspect: biological process
Evidence codes: IDA direct assay; ISO sequence orthology

Genes annotated directly (3):
- Slc11a2 (solute carrier family 11 (proton-coupled divalent metal ion transporters), member 2): involved in, ISO
- Slc31a1 (solute carrier family 31, member 1): involved in, ISO
- Steap2 (six transmembrane epithelial antigen of prostate 2): acts upstream of or within, IDA PMID:16609065
